Organism: Rattus norvegicus
Source: Rat Genome Database disease ontology annotations
Evidence codes: ISO sequence orthology

Genes annotated directly (1):
- Col2a1 (collagen type II alpha 1 chain): susceptibility, ISO PMID:24386886

Disease: Prognathism
A condition marked by abnormal protrusion of the mandible. (Dorland, 27th ed)
Identifier: DOID:9003576
Synonyms: prognathisms
Parent terms: is a Jaw Abnormalities; is a Mandibular Diseases
